# MP:0009657 failure of chorioallantoic fusion

Organism: Mus musculus
Source: Enrichr library MGI Mammalian Phenotype 2017
Set type: genes associated with a phenotype

Genes (54):
- Abi1 (abl interactor 1)
- AKAP17BP
- Ccn1 (cellular communication network factor 1)
- Ccnf (cyclin F)
- Cdx2 (caudal type homeobox 2)
- Chm (CHM Rab escort protein)
- Crb2 (crumbs family member 2)
- Ddx11 (DEAD/H box helicase 11)
- Dnajb6 (DnaJ heat shock protein family (Hsp40) member B6)
- Dnmt3l (DNA methyltransferase 3-like)
- Enpp2 (ectonucleotide pyrophosphatase/phosphodiesterase 2)
- Epb41l5 (erythrocyte membrane protein band 4.1 like 5)
- Erf (Ets2 repressor factor)
- Fgfr2 (fibroblast growth factor receptor 2)
- Fn1 (fibronectin 1)
- Foxf1 (forkhead box F1)
- Furin (furin, paired basic amino acid cleaving enzyme)
- Grb2 (growth factor receptor bound protein 2)
- Gtf2i (general transcription factor II I)
- Gtf2ird1 (general transcription factor II I repeat domain-containing 1)
- Hgs (HGF-regulated tyrosine kinase substrate)
- Hira (histone cell cycle regulator)
- Hnrnpu (heterogeneous nuclear ribonucleoprotein U)
- Hus1 (HUS1 checkpoint clamp component)
- Ipmk (inositol polyphosphate multikinase)
- Itga4 (integrin alpha 4)
- Itgb1 (integrin beta 1 (fibronectin receptor beta))
- Kat7 (K(lysine) acetyltransferase 7)
- Ldb1 (LIM domain binding 1)
- Lefty2 (left-right determination factor 2)
- Mib1 (MIB E3 ubiquitin protein ligase 1)
- Nckap1 (NCK-associated protein 1)
- Nr6a1 (nuclear receptor subfamily 6, group A, member 1)
- Paxip1 (PAX interacting (with transcription-activation domain) protein 1)
- Plpp3 (phospholipid phosphatase 3)
- Pten (phosphatase and tensin homolog)
- Ptk2 (PTK2 protein tyrosine kinase 2)
- Rps6ka6 (ribosomal protein S6 kinase A6)
- Rtel1 (regulator of telomere elongation helicase 1)
- Setd2 (SET domain containing 2)
- Slc34a2 (solute carrier family 34 (sodium phosphate), member 2)
- Smad1 (SMAD family member 1)
- Smad2 (SMAD family member 2)
- Supt20 (SPT20 SAGA complex component)
- Tbx4 (T-box 4)
- Tenm4 (teneurin transmembrane protein 4)
- Tgfb1 (transforming growth factor, beta 1)
- Tjp1 (tight junction protein 1)
- Tpt1 (tumor protein, translationally-controlled 1)
- Ubr5 (ubiquitin protein ligase E3 component n-recognin 5)
- Usp9x (ubiquitin specific peptidase 9, X chromosome)
- Vcam1 (vascular cell adhesion molecule 1)
- Zfp36l1 (zinc finger protein 36, C3H type-like 1)
- Zfp568 (zinc finger protein 568)
